GO term: D-alanine transmembrane transport
Species: Xenopus tropicalis
Database: Gene Ontology annotations
Description: The process in which D-alanine, the D-enantiomer of 2-aminopropanoic acid,  is transported across a lipid bilayer, from one side of a membrane to the other by means of some agent such as a transporter or pore.
Identifier: GO:0042941
Parent terms: is a amino acid transmembrane transport; is a alanine transport; is a D-amino acid transport; is a carboxylic acid transmembrane transport
Aspect: biological process
Evidence codes: IBA biological aspect of ancestor

Genes annotated directly (1):
- slc7a10 (solute carrier family 7 (neutral amino acid transporter light chain, asc system), member 10): involved in, IBA
